Organism: Rattus norvegicus
Source: Rat Genome Database disease ontology annotations
Evidence codes: ISO sequence orthology; ISS sequence or structural similarity

Genes annotated directly (2):
- Ercc4 (ERCC excision repair 4, endonuclease catalytic subunit): ISO from CTD; ISO from OMIM; ISO from ClinVar PMID:17183314
- Ercc1 (ERCC excision repair 1, endonuclease non-catalytic subunit): ISS from MouseDO

Disease: XFE progeroid syndrome
A progeroid syndrome that is characterized by aged bird-like facies, lack of subcutaneous fat, dwarfism, cachexia and microcephaly and that has material basis in homozygous mutation in the ERCC4 gene on chromosome 16p13.
Identifier: DOID:0060590
Synonyms: XFEPS; XPF-ERCC1 Progeroid Syndrome
Parent terms: is a xeroderma pigmentosum; is a autosomal recessive disease; is a progeroid syndrome; is a Cockayne syndrome
